Compound: MONTELUKAST SODIUM
Species: Homo sapiens
Database: DSigDB
Evidence: approved drug, ChEMBL activity

Targets (2):
- KDM4A (lysine demethylase 4A): Potency 79432.8 nM
- POLI (DNA polymerase iota): Potency 44668.4 nM
